# ribosome biogenesis pathway

Organism: Homo sapiens
Source: Rat Genome Database Pathway Ontology annotations
Evidence codes: IEA electronic annotation; IMP mutant phenotype; TAS traceable author statement

The pathway of ribosome biogenesis starts with the transcription of rRNA precursors, and involves the co-transciptional events of pre-rRNA processing and the assembly of pre-ribosomal particles. The maturation of pre-40S and pre-60S particles follows independent routes. Once in the cytoplasm, additional steps yield the mature, translation-competent ribosome. Alterations in the pathway result in specific phenotypes collectively known as ribosomopathies.

Genes annotated directly (138):
- RCL1 (RNA terminal phosphate cyclase like 1): IMP PMID:24550520; IEA from KEGG
- RPL3 (ribosomal protein L3): TAS PMID:23636399
- DHX15 (DEAH-box helicase 15): TAS PMID:22922795
- BMS1 (BMS1 ribosome biogenesis factor): IMP PMID:24550520; IEA from KEGG
- MDN1 (midasin AAA ATPase 1): TAS PMID:21763358; IEA from KEGG
- RPS12 (ribosomal protein S12): IMP PMID:20819938; TAS PMID:23636399
- XRN2 (5'-3' exoribonuclease 2): IMP PMID:24550520; IEA from KEGG
- RPS16 (ribosomal protein S16): IMP PMID:20819938; TAS PMID:23636399
- RPS5 (ribosomal protein S5): IMP PMID:20819938; TAS PMID:23636399
- RBM28 (RNA binding motif protein 28): IMP PMID:23439679; IEA from KEGG
- RPL24 (ribosomal protein L24): TAS PMID:23636399
- GAR1 (GAR1 ribonucleoprotein): TAS PMID:22065625; IEA from KEGG
- BOP1 (BOP1 ribosomal biogenesis factor): IMP PMID:23439679; TAS PMID:25346433
- PRKCB (protein kinase C beta): TAS PMID:19373251
- RPL30 (ribosomal protein L30): TAS PMID:23636399
- GNL2 (G protein nucleolar 2): TAS PMID:24240281; IEA from KEGG
- C1D (C1D nuclear receptor corepressor): TAS PMID:25346433
- RPL17 (ribosomal protein L17): TAS PMID:23636399
- FBL (fibrillarin rRNA 2'-O-methyltransferase): TAS PMID:22065625; IEA from KEGG
- RPL32 (ribosomal protein L32): TAS PMID:23636399
- RPS2 (ribosomal protein S2): IMP PMID:20819938; TAS PMID:23636399
- PALS2 (protein associated with LIN7 2, MAGUK p55 family member): TAS PMID:25346433
- RPL19 (ribosomal protein L19): TAS PMID:23636399
- RPL7 (ribosomal protein L7): TAS PMID:23636399
- RPS19 (ribosomal protein S19): IMP PMID:20819938; IMP PMID:23439679; TAS PMID:23636399; 1 more
- RPL10A (ribosomal protein L10a): TAS PMID:23636399
- RRP12 (ribosomal RNA processing 12 homolog): IMP PMID:24424021
- RPL15 (ribosomal protein L15): TAS PMID:23636399; TAS PMID:25346433
- RPL13A (ribosomal protein L13a): TAS PMID:23636399
- RPS29 (ribosomal protein S29): IMP PMID:20819938; TAS PMID:23636399
- IMP4 (IMP U3 small nucleolar ribonucleoprotein 4): IMP PMID:24550520; IEA from KEGG
- RPL23A (ribosomal protein L23a): TAS PMID:23636399
- DDX10 (DEAD-box helicase 10): TAS PMID:22922795
- RPL38 (ribosomal protein L38): TAS PMID:23636399
- PDCD11 (programmed cell death 11): IMP PMID:23439679
- RPL36 (ribosomal protein L36): TAS PMID:23636399
- RPL27A (ribosomal protein L27a): TAS PMID:23636399
- DDX18 (DEAD-box helicase 18): TAS PMID:22922795
- RPS4X (ribosomal protein S4 X-linked): IMP PMID:20819938; TAS PMID:23636399
- RPL22 (ribosomal protein L22): TAS PMID:23636399
- RACK1 (receptor for activated C kinase 1): TAS PMID:19373251
- RPL23 (ribosomal protein L23): TAS PMID:23636399
- RPS9 (ribosomal protein S9): IMP PMID:20819938; TAS PMID:23636399
- RPS7 (ribosomal protein S7): IMP PMID:20819938; TAS PMID:23636399
- RPS6 (ribosomal protein S6): IMP PMID:20819938; TAS PMID:23636399
- DDX24 (DEAD-box helicase 24): TAS PMID:22922795
- RPL10 (ribosomal protein L10): TAS PMID:23636399
- NUP214 (nucleoporin 214): TAS PMID:17509569
- EIF6 (eukaryotic translation initiation factor 6): TAS PMID:19373251; IEA from KEGG
- RPS23 (ribosomal protein S23): IMP PMID:20819938; TAS PMID:23636399
- WDR3 (WD repeat domain 3): IMP PMID:24550520; IEA from KEGG
- LTV1 (LTV1 ribosome biogenesis factor): IMP PMID:24424021; TAS PMID:20137954
- XPO1 (exportin 1): TAS PMID:17509569; TAS PMID:25802992; IEA from KEGG
- RPS28 (ribosomal protein S28): IMP PMID:20819938; TAS PMID:23636399
- RPL29 (ribosomal protein L29): TAS PMID:23636399
- EXOSC5 (exosome component 5): IMP PMID:24550520
- BYSL (bystin like): IMP PMID:23439679; IMP PMID:24424021; TAS PMID:25346433
- RPL6 (ribosomal protein L6): TAS PMID:23636399
- RIOK1 (RIO kinase 1): TAS PMID:24424021; IEA from KEGG
- DHX37 (DEAH-box helicase 37): TAS PMID:22922795
- NHP2 (NHP2 ribonucleoprotein): TAS PMID:22065625; IEA from KEGG
- RPS15 (ribosomal protein S15): IMP PMID:20819938; TAS PMID:23636399
- RPL13 (ribosomal protein L13): TAS PMID:23636399
- RPL39 (ribosomal protein L39): TAS PMID:23636399
- RPS20 (ribosomal protein S20): IMP PMID:20819938; TAS PMID:23636399
- RPS25 (ribosomal protein S25): IMP PMID:20819938; TAS PMID:23636399
- RPLP1 (ribosomal protein lateral stalk subunit P1): TAS PMID:23636399
- PNO1 (partner of NOB1 homolog): IMP PMID:24424021
- RPL31 (ribosomal protein L31): TAS PMID:23636399
- RPS13 (ribosomal protein S13): IMP PMID:20819938; TAS PMID:23636399
- RPL28 (ribosomal protein L28): TAS PMID:23636399
- NMD3 (NMD3 ribosome export adaptor): TAS PMID:17509569; TAS PMID:20137954; IEA from KEGG
- MTREX (Mtr4 exosome RNA helicase): IMP PMID:24550520
- RPS27 (ribosomal protein S27): IMP PMID:20819938; TAS PMID:23636399
- MPHOSPH10 (M-phase phosphoprotein 10): IMP PMID:24550520; IEA from KEGG
- FCF1 (FCF1 rRNA-processing protein): IMP PMID:24550520; IEA from KEGG
- RPS17 (ribosomal protein S17): IMP PMID:20819938; TAS PMID:23636399
- RPS11 (ribosomal protein S11): IMP PMID:20819938; TAS PMID:23636399
- RPS21 (ribosomal protein S21): IMP PMID:20819938; TAS PMID:23636399
- EXOSC10 (exosome component 10): IMP PMID:24550520
- NOP56 (NOP56 ribonucleoprotein): TAS PMID:22065625; IEA from KEGG
- NUP88 (nucleoporin 88): TAS PMID:17509569
- RPL18A (ribosomal protein L18a): TAS PMID:23636399
- RPL35 (ribosomal protein L35): TAS PMID:23636399
- NOB1 (NIN1 (RPN12) binding protein 1 homolog): IMP PMID:23439679; IMP PMID:24424021; TAS PMID:25346433; 1 more
- RAN (RAN, member RAS oncogene family): TAS PMID:17509569; IEA from KEGG
- RPL8 (ribosomal protein L8): TAS PMID:23636399
- CSNK1E (casein kinase 1 epsilon): IMP PMID:24424021
- RPLP2 (ribosomal protein lateral stalk subunit P2): TAS PMID:23636399
- NOL12 (nucleolar protein 12): IMP PMID:23439679; TAS PMID:25346433
- UBA52 (ubiquitin A-52 residue ribosomal protein fusion product 1): TAS PMID:23636399
- HEATR1 (HEAT repeat containing 1): IMP PMID:24550520; IEA from KEGG
- RIOK3 (RIO kinase 3): TAS PMID:24424021
- NOP10 (NOP10 ribonucleoprotein): TAS PMID:22065625; IEA from KEGG
- RPLP0 (ribosomal protein lateral stalk subunit P0): TAS PMID:23636399
- RPS4Y1 (ribosomal protein S4 Y-linked 1): TAS PMID:20819938
- RPL27 (ribosomal protein L27): TAS PMID:23636399
- RPL14 (ribosomal protein L14): TAS PMID:23636399
- RPS27L (ribosomal protein S27 like): IMP PMID:20819938
- CSNK1D (casein kinase 1 delta): IMP PMID:24424021
- NOP58 (NOP58 ribonucleoprotein): TAS PMID:22065625; IEA from KEGG
- RPS3A (ribosomal protein S3A): IMP PMID:20819938; TAS PMID:23636399
- RPS15A (ribosomal protein S15a): IMP PMID:20819938; TAS PMID:23636399
- RPS14 (ribosomal protein S14): IMP PMID:20819938; TAS PMID:23636399
- RPL35A (ribosomal protein L35a): TAS PMID:23636399
- RPS4Y2 (ribosomal protein S4 Y-linked 2): TAS PMID:20819938
- DIS3 (DIS3 exosome endoribonuclease and 3'-5' exoribonuclease): TAS PMID:25346433
- RPL36A (ribosomal protein L36a): TAS PMID:23636399
- RPL12 (ribosomal protein L12): TAS PMID:23636399
- RPL5 (ribosomal protein L5): TAS PMID:23636399
- RPSA (ribosomal protein SA): IMP PMID:20819938; TAS PMID:23636399
- RPL21 (ribosomal protein L21): TAS PMID:23636399
- RPL37 (ribosomal protein L37): TAS PMID:23636399
- RPL26 (ribosomal protein L26): TAS PMID:23636399; TAS PMID:25346433
- RPS3 (ribosomal protein S3): IMP PMID:20819938; TAS PMID:23636399
- XPO5 (exportin 5): TAS PMID:25802992
- DKC1 (dyskerin pseudouridine synthase 1): TAS PMID:22065625; IEA from KEGG
- UTP23 (UTP23 small subunit processome component): IMP PMID:24550520
- DDX56 (DEAD-box helicase 56): TAS PMID:22922795
- RPL34 (ribosomal protein L34): TAS PMID:23636399
- ERI1 (exoribonuclease 1): TAS PMID:25346433
- RPS8 (ribosomal protein S8): IMP PMID:20819938; TAS PMID:23636399
- SNU13 (small nuclear ribonucleoprotein 13): TAS PMID:22065625; IEA from KEGG
- RPS27A (ribosomal protein S27a): IMP PMID:20819938; TAS PMID:23636399
- PES1 (pescadillo ribosomal biogenesis factor 1): TAS PMID:25346433
- RPL11 (ribosomal protein L11): TAS PMID:23636399
- RPS10 (ribosomal protein S10): IMP PMID:20819938; TAS PMID:23636399
- RPL4 (ribosomal protein L4): TAS PMID:23636399
- RIOK2 (RIO kinase 2): IMP PMID:24424021; IEA from KEGG
- IMP3 (IMP U3 small nucleolar ribonucleoprotein 3): IMP PMID:24550520; IEA from KEGG
- RPS24 (ribosomal protein S24): IMP PMID:20819938; TAS PMID:23636399
- RPS26 (ribosomal protein S26): IMP PMID:20819938; TAS PMID:23636399
- RPL7A (ribosomal protein L7a): TAS PMID:23636399
- RPS18 (ribosomal protein S18): IMP PMID:20819938; TAS PMID:23636399; TAS PMID:25346433
- RPL37A (ribosomal protein L37a): TAS PMID:23636399
- FAU (FAU ubiquitin like and ribosomal protein S30 fusion): IMP PMID:20819938; TAS PMID:23636399
- RPL9 (ribosomal protein L9): TAS PMID:23636399
- RPL18 (ribosomal protein L18): TAS PMID:23636399

Genes annotated directly: IEA from KEGG (50):
- AFG2A (AAA ATPase AFG2A)
- CSNK2A1 (casein kinase 2 alpha 1)
- CSNK2A2 (casein kinase 2 alpha 2)
- CSNK2B (casein kinase 2 beta)
- DROSHA (drosha ribonuclease III)
- EFL1 (elongation factor like GTPase 1)
- EMG1 (EMG1 N1-specific pseudouridine methyltransferase)
- GNL3 (G protein nucleolar 3)
- GNL3L (G protein nucleolar 3 like)
- GTPBP4 (GTP binding protein 4)
- LSG1 (large 60S subunit nuclear export GTPase 1)
- NAT10 (N-acetyltransferase 10)
- NOL6 (nucleolar protein 6)
- NR4A2 (nuclear receptor subfamily 4 group A member 2)
- NVL (nuclear VCP like)
- NXF1 (nuclear RNA export factor 1)
- NXF2 (nuclear RNA export factor 2)
- NXF2B (nuclear RNA export factor 2B)
- NXF3 (nuclear RNA export factor 3)
- NXF5 (nuclear RNA export factor 5)
- NXT1 (nuclear transport factor 2 like export factor 1)
- NXT2 (nuclear transport factor 2 like export factor 2)
- POP1 (POP1 ribonuclease P/MRP subunit)
- POP4 (POP4 ribonuclease P/MRP subunit)
- POP5 (POP5 ribonuclease P/MRP subunit)
- POP7 (POP7 ribonuclease P/MRP subunit)
- PWP2 (PWP2 small subunit processome component)
- REXO1 (RNA exonuclease 1 homolog)
- REXO1L1P (REXO1 like 1, pseudogene)
- REXO2 (RNA exonuclease 2)
- RNR2 (RNA, ribosomal 45S cluster 2)
- RPP25 (ribonuclease P/MRP subunit p25)
- RPP30 (ribonuclease P/MRP subunit p30)
- RPP38 (ribonuclease P/MRP subunit p38)
- RPP40 (ribonuclease P/MRP subunit p40)
- RRP7A (ribosomal RNA processing 7 homolog A)
- SBDS (SBDS ribosome maturation factor)
- TAF9 (TATA-box binding protein associated factor 9)
- TBL3 (transducin beta like 3)
- TCOF1 (treacle ribosome biogenesis factor 1)
- UTP14A (UTP14A small subunit processome component)
- UTP14C (UTP14C small subunit processome component)
- UTP15 (UTP15 small subunit processome component)
- UTP18 (UTP18 small subunit processome component)
- UTP4 (UTP4 small subunit processome component)
- UTP6 (UTP6 small subunit processome component)
- WDR36 (WD repeat domain 36)
- WDR43 (WD repeat domain 43)
- WDR75 (WD repeat domain 75)
- XRN1 (5'-3' exoribonuclease 1)

Identifier: PW:0001066
Parent terms: part of translation pathway
